Organism: Homo sapiens
Source: KEA3, mentha library
Content: binding partners from mentha

Interacting proteins (9):
SF3B4, POLR2G, SP3, BHLHE40, SLC29A1, IMPDH1, PRAME, TRIM23, POLE

Kinase: STK19 (winged helix repair factor 1)
